Organism: Sus scrofa
Source: miEAA, miRBase Seed family mature

microRNAs (1):
ssc-miR-7143-3p

microRNA set: CUGCACU
